Transcription factor: ARHGAP35 (Rho GTPase activating protein 35)
Species: Homo sapiens
Database: TFLink, small-scale evidence

Targets (1):
- NR3C1 (nuclear receptor subfamily 3 group C member 1): electrophoretic mobility shift assay [HTRI]; PMID 22900683, 2026589
